# endocardial cushion development

Organism: Rattus norvegicus
Source: Gene Ontology annotations
Aspect: biological process
Evidence codes: IEA electronic annotation; ISO sequence orthology

The progression of a cardiac cushion over time, from its initial formation to the mature structure. The endocardial cushion is a specialized region of mesenchymal cells that will give rise to the heart septa and valves.

Genes annotated directly (2):
- Foxf1 (forkhead box F1): involved in, IEA; ISO
- Gata4 (GATA binding protein 4): acts upstream of or within, ISO | involved in, IEA; ISO

Genes annotated directly: acts upstream of or within, ISO (7):
- Tbx5 (T-box transcription factor 5)
- Nedd4 (NEDD4 E3 ubiquitin protein ligase)
- Notch1 (notch receptor 1)
- Tmem100 (transmembrane protein 100)
- Thbs1 (thrombospondin 1)
- Cited2 (Cbp/p300 interacting transactivator with ED-rich tail 2)
- Erbb3 (erb-b2 receptor tyrosine kinase 3)

Genes annotated directly: involved in, ISO (4):
- Rbm24 (RNA binding motif protein 24)
- Bmpr2 (bone morphogenetic protein receptor type 2)
- Bmp4 (bone morphogenetic protein 4)
- Nfatc1 (nuclear factor of activated T-cells 1)

Further genes annotated to more specific terms (37):
- Acvr1 (activin A receptor type 1)
- Acvrl1 (activin A receptor like type 1)
- Adamts5 (ADAM metallopeptidase with thrombospondin type 1 motif, 5)
- Aplnr (apelin receptor)
- Bmp2 (bone morphogenetic protein 2)
- Bmp5 (bone morphogenetic protein 5)
- Bmp7 (bone morphogenetic protein 7)
- Bmpr1a (bone morphogenetic protein receptor type 1A)
- Cplane2 (ciliogenesis and planar polarity effector complex subunit 2)
- Dchs1 (dachsous cadherin-related 1)
- Eng (endoglin)
- Fgf8 (fibroblast growth factor 8)
- Gata5 (GATA binding protein 5)
- Hey1 (hes-related family bHLH transcription factor with YRPW motif 1)
- Heyl (hes-related family bHLH transcription factor with YRPW motif-like)
- Isl1 (ISL LIM homeobox 1)
- Jag1 (jagged canonical Notch ligand 1)
- Mdm2 (MDM2 proto-oncogene)
- Mdm4 (MDM4 regulator of p53)
- Msx1 (msh homeobox 1)
- Msx2 (msh homeobox 2)
- Nog (noggin)
- Nos3 (nitric oxide synthase 3)
- Rbpj (recombination signal binding protein for immunoglobulin kappa J region)
- Robo1 (roundabout guidance receptor 1)
- Robo2 (roundabout guidance receptor 2)
- Smad2 (SMAD family member 2)
- Smad4 (SMAD family member 4)
- Snai1 (snail family transcriptional repressor 1)
- Snai2 (snail family transcriptional repressor 2)
- Sox9 (SRY-box transcription factor 9)
- Tbx2 (T-box transcription factor 2)
- Tbx20 (T-box transcription factor 20)
- Tbx3 (T-box transcription factor 3)
- Tgfb2 (transforming growth factor, beta 2)
- Tgfbr2 (transforming growth factor, beta receptor 2)
- Twist1 (twist family bHLH transcription factor 1)

Identifier: GO:0003197
Parent terms: is a mesenchyme development; part of heart development
Child terms with annotated genes: endocardial cushion morphogenesis (38); endocardial cushion cell differentiation (2)
